Organism: Homo sapiens
Source: Harmonizome dataset HMDB Metabolites of Enzymes
Set type: metabolite
Association: protein-metabolite associations by manual literature curation
Measurement: association by literature curation

Genes (34):
- MOGAT1 (monoacylglycerol O-acyltransferase 1)
- LIPC (lipase C, hepatic type)
- PNPLA4 (patatin like domain 4, phospholipase and triacylglycerol lipase)
- CPT1A (carnitine palmitoyltransferase 1A)
- LIPA (lipase A, lysosomal acid type)
- APOB (apolipoprotein B)
- APOE (apolipoprotein E)
- P4HB (prolyl 4-hydroxylase subunit beta)
- MTTP (microsomal triglyceride transfer protein)
- CPT2 (carnitine palmitoyltransferase 2)
- LIPF (lipase F, gastric type)
- CD36 (CD36 molecule (CD36 blood group))
- LIPE (lipase E, hormone sensitive type)
- SLC27A1 (solute carrier family 27 member 1)
- PNLIPRP1 (pancreatic lipase related protein 1)
- CES1 (carboxylesterase 1)
- CEL (carboxyl ester lipase)
- PNLIPRP2 (pancreatic lipase related protein 2 (gene/pseudogene))
- APOA1 (apolipoprotein A1)
- DGAT2 (diacylglycerol O-acyltransferase 2)
- LPL (lipoprotein lipase)
- PLB1 (phospholipase B1)
- APOA4 (apolipoprotein A4)
- DGAT1 (diacylglycerol O-acyltransferase 1)
- PNPLA3 (patatin like domain 3, 1-acylglycerol-3-phosphate O-acyltransferase)
- APOC3 (apolipoprotein C3)
- CETP (cholesteryl ester transfer protein)
- CPT1B (carnitine palmitoyltransferase 1B)
- PNLIP (pancreatic lipase)
- MGLL (monoglyceride lipase)
- APOA5 (apolipoprotein A5)
- LIPG (lipase G, endothelial type)
- MOGAT3 (monoacylglycerol O-acyltransferase 3)
- MOGAT2 (monoacylglycerol O-acyltransferase 2)

Gene set: TG(18:2(9Z,12Z)/15:0/20:3n6)
Link: http://www.hmdb.ca/metabolites/HMDB52414
